Relations of Homo sapiens FBXO11 in MSigDB transcription factor motif sets, through Pathway Commons

FBXO11 has its expression controlled by BPTF; CEBPA; DDIT3; EBF2; FOXA1; FOXD3; FOXF2; FOXI1; FOXJ1; FOXJ2; FOXL1; FOXO4; GATA1; GATA3; GTF2A1; GTF2A2; GTF3A; HOXA5; LEF1; MAZ; MEF2A; ONECUT1; PAX3; PAX4; PBX1.
FBXO11 has its expression controlled by PITX2; POU2F1; POU3F2; RREB1; SOX5; SOX9; SP1; SPI1; STAT1; STAT2.